B-cells GL7negative Alum
Mus musculus, Enrichr library Mouse Gene Atlas

Set type: genes expressed above or below average in a tissue or tissue sample
Resource: http://biogps.org/downloads/

Genes (379):
1110059E24Rik, 1300014J16Rik, 1700028E10Rik, 1700093C20Rik, 2310015A10Rik, 2310047N11Rik, 2810004I08Rik, 2810403D21Rik, 2810455B08Rik, 3110054G05Rik, 4930424E08Rik, 4930481A15Rik, 4930500H12Rik, 4930523C07Rik, 4933426B08Rik, 5430440L12Rik, 5730458M16Rik, 5730480H06Rik, 5830469G19Rik, 5830487K18Rik, 6530413G14Rik, 8430432A02Rik, 9130011L11Rik, 9130413E14Rik, 9230111E07Rik,
9430024F10Rik, 9430034N14Rik, 9430099H24Rik, 9530068E07Rik, 9630017O17, A130009E19Rik, A130033P14, A530030E21Rik, A630057N01Rik, A930012M21Rik, A930028O11Rik, AA409749, Abl1, Ablim1, Acbd5, Actr5, Adat1, Afg2a, Ahctf1, AI131651, AI448984, AI662245, Akap7, Angel2, Angptl1,
Ankrd11, Ap1ar, Appbp2, Arhgef18, Arid4b, Arid5b, Asb3, Asph, Atf7, Atp8a1, AU014972, AU014973, AU015148, AU015263, AU022852, Avl9, B230307C23Rik, B4galnt1, B930053N05Rik, B930096F20RIK, Babam2, Baz2b, BC032203, Bcl11a, Bclaf1,
Bin1, Birc3, Bod1l, Bop1, Btf3, Btg1, C030040A22Rik, C76628, C77534, C77626, C78516, C80120, C920009B18Rik, Camkmt, Casp3, Ccdc191, Ccnc, Cct3, Cdk12, Cdk5rap2, Cdv3, Cep295, Cep41, Ces1h, Chd2,
Chd8, Clec2i, Cnnm3, Cnot10, Cog4, Cops5, Cox17, Cox5b, Cox7c, Cox8a, Crk, Ctps2, Cyld, D2Ertd640e, D3Ertd34e, D5Ertd301e, D6Ertd160e, D7Ertd413e, D9Ertd496e, Dcaf17, Dcph1, Ddx18, Ddx24, Ddx5, Ddx50,
Dennd2d, Dennd5b, Depdc5, Dgkd, Dis3l2, Dmxl1, Dnaja2, Dnhd1, Dpm3, Dym, Ebf1, Edaradd, Edrf1, Eif4h, Eif5, Eml4, Entpd5, Ercc4, Ercc5, Etf1, Exoc6, Fam204a, Fam76b, Fancm, Farsb,
Fbxw13, Fchsd1, Fkbp15, Gabbr1, Gfm2, Gm5107, GM7111, Gm8369, Gpcpd1, Gpr107, Gtf2e1, Gtf3c1, Guf1, H2-Eb2, H2-Ob, H3f3b, Hdhd2, Hlcs, Ier5, Il16, Il17a, Il5ra, Impa1, Impact, Ints7,
Ipo8, Iqce, Irf4, Itprip, Itsn2, Jmjd1c, Kat14, Kctd18, Kdm3b, Kdm5a, Kdm5c, Khdc4, Khnyn, Klhl24, Klhl28, Lemd3, LOC100504106, LOC100504255, LOC100504556, LOC100504734, LOC620419, Lpar2, Lrch3, Luc7l2, Mapk11,
Mapk6, Marveld3, Mcm9, Med13, Mga, Mgrn1, Micu1, Mideas, Mirt1, Mrpl11, Mrpl3, Mrps11, Mrps31, Mtor, Mynn, Mysm1, Nckap1l, Ndufb4, Nemp2, Nfatc1, Nfs1, Noc2l, Nol7, Notch4, Sf1,
Nsf, Nudcd1, Nudt13, Nudt15, Oc90, OLFR64, Ostf1, Otos, Otulin, P2ry10b, Pcgf3, Pfkl, Phip, Phxr2, Pi4kb, Pikfyve, Pisd-ps3, Pkib, Plekha2, Polr3f, Ppp4r1l-ps, Prcp, Prmt3, Proser1, Prpf38a,
Prpf38b, Psma1, Psma6, Psme4, Ptgr2, Pttg1, Puf60, R3hcc1l, Rabgap1l, Ralgapb, Ralgps2, Ranbp2, Rasgrp3, Rbbp6, Rbm26, Rbm27, Rbm33, Rc3h2, Rccd1, Rfx5, Rhoa, Riok1, Rlf, Rlim, Rnf10,
Rnf146, Rnpepl1, Rpap2, Rpf1, Rpp30, Rprd2, Rps17, Rps6ka5, Rps9, Rsrp1, Saal1, Scfd1, Scyl2, Sec24c, Sec61a1, Sf3b2, Sik1, Sike1, Skic8, Slamf6, Slc25a3, Slc39a9, Smarca5, Smndc1, Smyd3,
Snx29, Snx5, Spcs1, Srpk3, Srsf11, Srsf7, Ssu72, St3gal6, Stx8, Supt6, Susd3, Swap70, Syk, Sympk, Sys1, Tbk1, Tectb, Terf1, Tlk2, Tmem143, Tmem260, Tmem60, Top1, Traf5, Traf6,
Trappc12, Trappc9, Trim7, Trmt1l, Trp53, Trp53inp2, Tsc1, Tspy-ps, Tut4, Txndc9, Ube2b, Ubfd1, Ulk2, Unc45a, Unc50, Ung, Usf3, Utp11, Uvssa, Vav2, Vti1a, Wbp11, Wdr20, Wdr75, Yipf1,
Yipf6, Yju2, Yme1l1, Zbed5-ps, Zc3hav1, Zcchc7, Zdhhc6, Zfand5, Zfp235, Zfp36l2, Zfp398, Zfp426, Zfp560, Zfp592, Zfp60, Zfp622, Zfp626, Zfp652, Zfp69, Zfp706, Zfp712, Zfp830, Zfp870, Zfp873, Zfp94,
Zfp944, Zmat1, Zmat2, Zxda
